Organism: Mus musculus
Source: MSigDB 2026.2.Mm, GO biological process

Members (20):
Adipoq, Ager, Camp, Cd84, Clec7a, Hmgb1, Il1b, Mcoln2, Nod2, Oas1a, Oas1c, Oas1d, Oas1e, Oas1f, Oas1h, Oas3, Selenok, Syk, Trpv4, Twist1

Set: GOBP_POSITIVE_REGULATION_OF_MONOCYTE_CHEMOTACTIC_PROTEIN_1_PRODUCTION
positive regulation of monocyte chemotactic protein-1 production
Exact source: GO:0071639
